GO term: positive regulation of muscle cell differentiation
Species: Bos taurus
Database: Gene Ontology annotations
Description: Any process that activates or increases the frequency, rate or extent of muscle cell differentiation.
Identifier: GO:0051149
Synonyms: up regulation of muscle cell differentiation; up-regulation of muscle cell differentiation; upregulation of muscle cell differentiation
Parent terms: is a positive regulation of cell differentiation; is a regulation of muscle cell differentiation
Regulates: positively regulates muscle cell differentiation
Child terms with annotated genes: positive regulation of smooth muscle cell differentiation (10); positive regulation of striated muscle cell differentiation (23)
Aspect: biological process
Evidence codes: IEA electronic annotation; ISS sequence or structural similarity

Genes annotated directly (5):
- MAML1 (mastermind like transcriptional coactivator 1): involved in, IEA
- MYOD1 (myogenic differentiation 1): involved in, ISS
- RBM4 (RNA binding motif protein 4): involved in, ISS; IEA
- CAMK1 (calcium/calmodulin dependent protein kinase I): involved in, IEA
- MDM2 (MDM2 proto-oncogene): involved in, IEA

Further genes annotated to more specific terms (30):
ACTN3, ARRB2, ATP11A, BMP10, BMP4, CYP26B1, EDN1, EFEMP2, ENG, GPER1, GSK3B, IGF1, MEF2C, MESP1, MMP14, MYF5, MYF6, MYOCD, MYOG, NOTCH1, NOTCH2, NOTCH4, OLFM2, PIEZO1, PROX1,
SHH, SHOX2, SIRT1, SMYD1, TGFB1
